Set: H3K4me1 HCT116 hg19
Species: Homo sapiens
Database: Enrichr library ENCODE Histone Modifications 2015
Set type: genes marked by a histone modification in a cell type, from ChIP-seq
Resource: http://genome.ucsc.edu/ENCODE/downloads.html

Genes (2000):
AADAT, AARS1, AARSD1, AASDH, ABCA12, ABCA15P, ABCA2, ABCC2, ABCC3, ABCC4, ABCD1, ABCG1, ABHD10, ABHD14A, ABHD14A-ACY1, ABHD14B, ABHD2, ABHD8, ABL2, ABLIM1, ABRAXAS1, ACAA1, ACCS, ACE, ACOT7,
ACP2, ACP3, ACSF2, ACSL3, ACSS2, ACTMAP, ACVR2B, ACY1, ADAMTS14, ADCK5, ADD1, ADGRA2, ADGRA3, ADGRF1, ADGRF2P, ADGRG1, ADIPOR1, ADORA1, ADRA1B, AGAP2, AGBL5, AGGF1, AGPAT1, AGPAT2, AGTPBP1,
AIFM2, AIRIM, AJM1, AK3, AK4, AKAP10, AKIRIN1, ALAS1, ALDH3A2, ALDH3B1, ALDH4A1, ALKBH3, ALKBH6, ALOX5, ALOXE3, AMBRA1, AMPD2, ANAPC4, ANGEL1, ANGPT2, ANGPTL4, ANGPTL5, ANKRD13B, ANKRD2, ANKRD22,
ANKRD37, ANKRD39, ANKRD40CL, ANKRD42, ANKRD52, ANTXR1, ANTXR2, ANXA11, ANXA3, ANXA6, ANXA7, ANXA9, AP1G2, AP1S2, AP4S1, APLP2, APOBEC3B, APOBEC3H, AQP3, ARAP1, ARAP2, ARAP3, ARC, ARFGAP2, ARHGAP23,
ARHGEF16, ARHGEF19, ARHGEF28, ARHGEF37, ARHGEF39, ARHGEF40, ARL14, ARL15, ARL2, ARL2-SNX15, ARL2BP, ARL6IP5, ARMC7, ARPIN, ARPIN-AP3S2, ARRDC2, ARSB, ART1, ART5, ARTN, ASB1, ASF1A, ASPH, ASPSCR1, ASXL2,
ATAD2, ATF6B, ATIC, ATN1, ATOSA, ATOSB, ATP2B4, ATP5F1D, ATP6V0B, ATP6V0C, ATP6V0D1, ATP8B2, AVPI1, AXIN2, AXL, B3GALT4, B3GAT3, B3GNT3, B3GNT5, B4GALT1, B4GALT4, BAIAP2L2, BANK1, BCAP31, BCAR1,
BCL2L11, BCL2L15, BCL3, BCL7B, BCL9L, BDKRB2, BFSP1, BICDL3P, BIN1, BIRC3, BIVM, BLOC1S4, BMF, BMP4, BMPR2, BNIP2, BOD1, BOK, BORCS6, BPHL, BPIFB1, BRAT1, BRCA2, BRI3, BTBD1,
BTBD19, BTBD2, BTG2, BZW1, C10orf95, C11orf91, C14orf132, C14orf93, C16orf46, C16orf86, C19orf33, C19orf44, C19orf73, C1orf116, C1orf122, C1orf210, C1orf226, C1orf54, C1orf74, C1QTNF6, C21orf58, C2CD2L, C2orf69, C2orf76, C3orf52,
C6orf62, C8G, C8orf74, C8orf82, CA2, CA5B, CAAP1, CAB39, CABLES1, CACFD1, CACUL1, CALHM3, CALM2, CALR, CALR3, CAMK2G, CAPG, CAPN1, CAPN2, CARHSP1, CARINH, CARM1, CARS2, CASP6, CASP8,
CATSPER3, CATSPERQ, CAV1, CBL, CBR3, CBX4, CCDC121, CCDC15, CCDC171, CCDC180, CCDC24, CCDC25, CCDC50, CCDC68, CCDC69, CCDC71, CCDC85B, CCDC88A, CCDC88C, CCDC9B, CCN2, CCN5, CCNB1, CCND3, CCNI,
CCNI2, CCNJL, CCR10, CCSER2, CCT6A2P, CD109, CD44, CD58, CD8A, CDA, CDC20B, CDC42BPG, CDC42EP1, CDC42SE1, CDCA7L, CDH3, CDHR2, CDK2, CDK4, CDK5, CDKL2, CDKN1A, CDKN2D, CDS1, CDV3,
CELSR3, CENPM, CENPW, CEP126, CEP135, CEP41, CERCAM, CFAP141, CFAP410, CFAP45, CFAP57, CFAP73, CFAP77, CFAP92, CFAP97, CFD, CFL1, CFLAR, CGN, CHD4, CHDH, CHI3L2, CHKA, CHMP4A, CHRM1,
CHRNA7, CHRNA9, CHRNB1, CHRNE, CHTOP, CIB4, CIBAR2, CIDECP1, CILK1, CIMIP2C, CIRBP-AS1, CISH, CKAP2, CKLF, CKLF-CMTM1, CLCF1, CLDN6, CLDN9, CLEC16A, CLIC3, CLMB, CLPSL2, CLPTM1L, CLSTN1, CLTA,
CLTB, CLYBL, CMBL, CMTM7, CMTR2, CNKSR1, CNN2, CNNM4, CNPY4, CNTNAP1, COBL, COG3, COL7A1, COMMD6, COMMD8, COQ4, CORO6, COX15, COX5B, COXFA4L2, CPA4, CPE, CPN2, CPNE3, CPQ,
CR2, CRACDL, CRACR2A, CRACR2B, CRELD1, CRIP2, CRTAP, CRTC3, CRYBG1, CRYBG2, CS, CSK, CSNK1A1, CSNK1E, CSNK2A2, CSPG4, CSPP1, CSRP1, CSTF2T, CT62, CTBP1-DT, CTDSP1, CTNNAL1, CTTNBP2, CTU1,
CTU2, CUEDC1, CUTA, CXCL8, CXXC5, CYB561D2, CYBA, CYBRD1, CYC1, CYCS, CYP27B1, CYP2S1, CYP3A5, CYP4F11, CYP4F12, CYP4F3, CYSRT1, CYTH2, CYTH3, CYTOR, DAG1, DALRD3, DAPK3, DCAF1, DCBLD2,
DCTD, DCTN3, DDB2, DDI2, DDX39A, DDX41, DDX56, DEFB135, DELE1, DENND11, DENND1B, DENND2D, DENND5B, DEPP1, DEPTOR, DGLUCY, DGUOK, DHDH, DHFR, DHRS4L1, DHRS7, DKKL1, DLGAP1-AS1, DLL4, DLX2,
DLX4, DMPK, DNAAF19, DNAJA4, DNAJC10, DNAJC22, DNAJC4, DNAJC5B, DNAL1, DNALI1, DNASE1L1, DPP4, DSC2, DSCR9, DST, DUSP13B, DUSP2, DUSP28, DYNC2I2, DYNLL2, DYNLT4, E4F1, ECEL1P2, ECM1, EDN2,
EEIG2, EEPD1, EFHC1, EFNA3, EFTUD2, EGLN3, EGR3, EHBP1, EHBP1L1, EIF2AK2, EIF4E, EIPR1, ELF1, ELF3, ELK1, ELL2, ELMO2, ELMO3, ELOVL3, EMC2, EMC4, EMP1, EMP2, EMP3, EMX1,
ENKD1, ENO2, ENO3, ENO4, ENTPD2, EPB41L2, EPB41L5, EPCAM, EPHA2, EPN3, EPS8, EPS8L2, EPS8L3, ERCC8, ERGIC1, ERI1, ERLN, ERMAP, ESAM, ESD, ESR2, ETNK2, ETS2, ETV1, ETV5,
EVPL, EXO1, EXOC3, EXOC3-AS1, EXOSC10, EXOSC3, EXPH5, EZR, F2RL1, FAAH, FAAP20, FADS1, FAF1, FAM120AOS, FAM13B, FAM149A, FAM151B, FAM184A, FAM222A, FAM241A, FAM3C, FAM53B, FAM76A, FAM89B, FANCD2,
FANCL, FASTK, FBF1, FBXL17, FBXO27, FBXO31, FBXO32, FBXO7, FBXW4, FBXW5, FBXW7, FCHO2, FER1L4, FER1L5, FERMT1, FGF1, FGF21, FGF8, FGFBP1, FGFBP3, FGFR1, FGFR4, FHIP1A, FHOD1, FIGNL1,
FKBP2, FKBP4, FKBP5, FLII, FLJ35946, FLJ36777, FLJ42351, FLNC, FLVCR2, FLYWCH2, FMN1, FNDC11, FNDC3A, FNTB, FOSL1, FOXH1, FRMD5, FRY, FSBP, FSTL3, FURIN, FUT1, FUT2, FUT2BP, FUT3,
FUT4, FUZ, FXYD7, FYN, FZD3, G6PC3, GADD45A, GADD45G, GBA1, GBE1, GBF1, GBP3, GCC1, GCHFR, GCOM1, GDE1, GDF15, GDPD3, GEM, GGT7, GGTA1P, GIGYF2, GINS2, GJB4, GJB5,
GJC1, GLB1, GLI1, GLRX, GLRX2, GLTPD2, GMEB1, GMFB, GNAI1, GNG3, GNG5, GOLM1, GORASP2, GP1BB, GPAA1, GPATCH1, GPATCH8, GPD1, GPD2, GPER1, GPHA2, GPN1, GPR107, GPR137B, GPR15,
GPR161, GPR162, GPR183, GPR20, GPR3, GPR35, GPR39, GPRC5A, GPRIN1, GPT, GPT2, GRHL2, GRHL3, GRHPR, GRK6, GRWD1, GSDMD, GSPT1, GSTO1, GTF2A1, GTF2IRD1, GTF3A, GULP1, GXYLT1, GXYLT2,
H1-4, H2AC14, H2AX, H2BC7, H3-3B, H3C10, H4C12, H4C2, H4C3, HACL1, HAPLN3, HAS2, HAS3, HBEGF, HCG25, HCST, HDAC1, HDAC11, HEBP2, HEG1, HES1, HES2, HES6, HFE, HGSNAT,
HIP1, HLA-H, HLCS, HMCES, HMG20B, HMGCS1, HMGN2, HMOX1, HNRNPH3, HNRNPU, HOGA1, HOXB6, HOXB9, HOXC4, HOXC5, HOXC6, HPSE, HRCT1, HRH1, HROB, HSPA12A, HSPA13, HSPA9, HSPB1, HSPB6,
HSPB8, HSPBAP1, HSPBP1, HSPG2, HTR3A, HYAL2, HYAL3, HYI, IER3, IER5, IFI27L2, IFI6, IFIH1, IFITM1, IFNGR1, IFNGR2, IFRD1, IFRD2, IFT172, IFT54, IGFBP5, IGFBP6, IGFLR1, IKBKE, IKBKG,
IL11RA, IL12A, IL13RA1, IL15, IL17RB, IL17RE, IL18, IL4, ILKAP, IMPDH1, INCA1, INF2, ING1, INHBE, INPP5J, INSIG1, INTS14, INTS4, IQCE, IQCK, IQCN, IRF1, IRF2BPL, IRF9, IRX4,
ISG20, ISG20L2, ISOC1, ITCH, ITGA2, ITGA5, ITGA6, ITGB4, ITIH4, ITM2C, IZUMO4, JDP2, JPH2, JPT1, JUNB, KANK1, KANK2, KAZALD1, KBTBD4, KCNC3, KCNJ5, KCNK5, KCNQ4, KCTD14, KCTD7,
KDM6B, KGD4, KHDRBS1, KHDRBS3, KIAA0930, KIDINS220, KIF13B, KIF1C, KIF21A, KIF2A, KIFC2, KIFC3, KIN, KLC1, KLF15, KLHDC7A, KLHL25, KLHL30, KLHL41, KLHL5, KLK10, KLK13, KLK6, KLK8, KPNA2,
KRI1, KRT18, KRT23, KRT80, KRTAP4-7, L3MBTL3, LAMB3, LAMTOR4, LARGE2, LARP1, LARP1B, LAT2, LATS2, LBX2, LCOR, LDAF1, LDB1, LDB3, LDHA, LDLR, LENG1, LEPROT, LGALS3, LGALS3BP, LGALSL,
LGI3, LIMK1, LIN9, LINC-PINT, LINC00051, LINC00111, LINC00114, LINC00173, LINC00239, LINC00265, LINC00339, LINC00460, LINC00471, LINC00482, LINC00511, LINC00921, LINC01011, LINC01559, LINC02870, LINC03040, LIPT1, LMLN, LMNA, LNP1, LNX1,
LOC100128531, LOC100129046, LOC100129387, LOC100129427, LOC100129917, LOC100130880, LOC100130890, LOC100131060, LOC100131138, LOC100131733, LOC100132356, LOC100133957, LOC100271836, LOC100287036, LOC100287177, LOC100287616, LOC100288748, LOC100499227, LOC100499466, LOC100499484, LOC100505782, LOC100505854, LOC100506428, LOC100506776, LOC100506810,
LOC100507410, LOC100652739, LOC113230, LOC146336, LOC151534, LOC158376, LOC282997, LOC283104, LOC284751, LOC284865, LOC285965, LOC286059, LOC338651, LOC339894, LOC340037, LOC340073, LOC400550, LOC401052, LOC402160, LOC440028, LOC541471, LOC554223, LOC595101, LOC647323, LOC727677,
LOC727710, LOC728978, LOC730227, LOC730668, LOC730755, LOC91450, LOXL2, LOXL4, LPAR5, LPCAT1, LPIN2, LRATD2, LRCH1, LRRC23, LRRC26, LRRC45, LRRC56, LRRC71, LRRN2, LRRN4, LSM4, LSS, LTC4S, LY6K, LZTS2,
M1AP, MAB21L4, MACC1, MACF1, MACROH2A1, MADD, MAK, MAK16, MAL2, MALAT1, MALL, MAN2A1, MAN2C1, MAOB, MAP1LC3B, MAP1LC3B2, MAP3K11, MAP3K13, MAP3K6, MAP4, MAP4K2, MAPK11, MAPK13, MAPK15, MAPK6,
MAPKAP1, MAPKAPK3, MAPKBP1, MARCKS, MARK4, MAST2, MBD2, MBNL1, MC1R, MCAM, MCC, MCCC1, MCCC2, MCF2L, MCIDAS, MCM3AP, MCM3AP-AS1, MCMBP, MDM4, MEAF6, MECP2, MESP2, METTL17, METTL2B, MFAP1,
MFF, MGAT5B, MGC14436, MGC16703, MGST3, MIA2, MICAL2, MICALL1, MICALL2, MIDN, MIEF1, MIEF2, MIF, MINDY2, MIOS, MIPEP, MIPOL1, MIR100, MIR1236, MIR1288, MIR1293, MIR135B, MIR145, MIR181A2HG, MIR191,
MIR203A, MIR203B, MIR21, MIR22, MIR2276, MIR29A, MIR29B1, MIR31, MIR3128, MIR3143, MIR3188, MIR3199-1, MIR3199-2, MIR31HG, MIR330, MIR3621, MIR3646, MIR365A, MIR3684, MIR378D2, MIR3926-2, MIR3928, MIR3936, MIR3973, MIR425,
MIR4434, MIR4462, MIR4470, MIR4492, MIR449C, MIR4505, MIR4513, MIR4515, MIR4521, MIR4530, MIR4634, MIR4645, MIR4648, MIR4653, MIR4674, MIR4707, MIR4738, MIR4740, MIR4756, MIR4761, MIR4796, MIR4799, MIR548AD, MIR561, MIR610,
MIR661, MIR99B, MIRLET7BHG, MIS12, MISP, MKLN1, MKNK2, MKRN3, MLF2, MLLT11, MLXIPL, MMP11, MMRN2, MOB3A, MOCS3, MOK, MON1A, MPDU1, MPG, MPP3, MRC2, MRFAP1, MROH6, MRPL2, MRPL22,
MRPL38, MRPL41, MRPL44, MSANTD4, MSLN, MSRB1, MST1P2, MSX1, MT1DP, MTARC2, MTFP1, MTHFD1, MTMR11, MTMR9LP, MTX1, MTX3, MXRA7, MYBL1, MYCBP2, MYD88, MYDGF, MYEOV, MYH14, MYH16, MYL12A,
MYL5, MYL6, MYO10, MYPN, MYRF-AS1, MYRIP, MYZAP, NAA30, NAA80, NAALADL2, NADK, NAGS, NAIF1, NAPRT, NARF, NAT9, NATD1, NAV1, NAXD, NBEAL2, NBL1, NCAPH, NCEH1, NCOA3, NDOR1,
NDUFAF2, NDUFAF3, NDUFAF6, NDUFC1, NDUFS3, NEAT1, NECTIN2, NEK5, NEK6, NEK8, NEMP1, NES, NEURL1B, NFATC2, NFE2, NFE2L1, NFKBIA, NFKBID, NHSL1-AS1, NIBAN2, NICN1, NIPAL1, NIPAL2, NIPSNAP2, NKRF,
NLRP1, NLRP14, NLRX1, NME1, NME1-NME2, NMU, NOC4L, NOCT, NOD1, NOD2, NOL3, NOP9, NOXO1, NPM2, NPRL2, NQO2, NR1D1, NR1H3, NR2F2, NRBP1, NRBP2, NRG2, NRM, NSMCE3, NSMF,
NT5C, NT5C2, NTF4, NTPCR, NUAK1, NUAK2, NUCB2, NUDT15, NUDT17, NUDT18, NUDT19, NUP43, NUP58, NUP93, NXN, NXPE3, NYAP1, OAF, OCIAD2, ODAD1, OGG1, OIP5-AS1, OPLAH, OPN3, ORAI2,
OSBP, OSBPL10, OSBPL1A, OSBPL7, OSGIN1, OSGIN2, OSR2, OSTM1, OTUD5, OTX1, OVCA2, OVOL1, OVOL2, OXCT1, P2RX6, P2RX7, P2RY13, P2RY2, P4HA2, P4HTM, PA2G4P4, PABPN1, PACRGL, PACSIN3, PAFAH1B3,
PAFAH2, PAGR1, PAIP2, PAK6-AS1, PALLD, PALM3, PAM, PANK1, PANK2, PAQR5, PARP14, PARP6, PAX2, PAXX, PBX2, PBX4, PBXIP1, PC, PCAT19, PCBD1, PCCB, PCDHAC2, PCK2, PCLAF, PCNX3,
PCSK9, PCTP, PCYOX1L, PDCD4, PDE4DIP, PDHB, PDIK1L, PDLIM2, PDP2, PDS5A, PDS5B, PDZD8, PDZD9, PDZK1, PER1, PER2, PEX11G, PFDN5, PGAP4, PGPEP1, PHC3, PHF19, PHF23, PHF8, PICALM,
PIDD1, PIGQ, PIK3R3, PIM3, PIP4P1, PIP4P2, PIP5K1A, PIP5KL1, PITPNM1, PITX1, PKMYT1, PKN3, PKP3, PLA2G4C, PLA2G7, PLAT, PLAUR, PLCB3, PLCXD2, PLEKHA3, PLEKHA4, PLEKHA8, PLEKHB2, PLEKHF2, PLEKHG3,
PLEKHG4, PLEKHG6, PLEKHH1, PLEKHN1, PLEKHO2, PLPP5, PLPP6, PLS3, PLSCR4, PLXDC1, PLXNB1, PMEL, PNKP, PNMA1, PNPLA2, PNPLA7, PODXL, POGLUT2, POLD3, POLI, POLR1C, PORCN, PPFIA3, PPIF, PPIL6,
PPM1L, PPM1M, PPP1CA, PPP2CA, PPP3CC, PPP4R1, PPP4R2, PRAG1, PRDM1, PRECSIT, PRELID2, PRELID3B, PRICKLE4, PRKAG3, PRKAR1A, PRKAR1B, PRKCG, PRKCZ, PRKRIP1, PRMT2IP, PRNP, PROCR, PROM2, PROSER3, PRPF3,
PRPF39, PRPF40B, PRPF6, PRR15L, PRRG4, PRRT1, PRRT2, PRRT4, PRSS8, PRXL2A, PRXL2C, PSAPL1, PSAT1, PSMB8, PSME1, PSME2, PSRC1, PTGER1, PTGR1, PTK6, PTK7, PTMS, PTP4A1, PTP4A2, PTPMT1,
PTPN13, PTPN21, PTPN3, PTPN4, PTPN6, PTPRE, PTPRF, PTPRH, PTPRJ, PTTG1, PUF60, PYROXD2, PYY, QARS, QDPR, R3HCC1, RAB11FIP1, RAB13, RAB19, RAB26, RAB27B, RABGGTA, RAD54L, RAD9A, RAET1E,
RAET1L, RALB, RALBP1, RALGAPA2, RAMP1, RAPGEF3, RAPGEFL1, RARA, RARG, RASIP1, RASSF2, RBBP8NL, RBL2, RBM12B-AS1, RBM27, RBP7, RCAN3, RCAN3AS, RCBTB1, RCCD1, RCOR2, RDH12, RDH5, RECQL5, REEP4,
REM2, RESF1, REXO2, RFC4, RFT1, RFX5, RGS6, RHBDD2, RHBDF1, RHBDF2, RHEBL1, RHOB, RHOBTB2, RHOC, RHOV, RHPN1, RHPN1-AS1, RHPN2, RIGI, RILP, RIMOC1, RIMS3, RIN1, RINL, RIOK2,
RIOK3, RIPOR1, RNF11, RNF125, RNF13, RNF138P1, RNF145, RNF168, RNF181, RNF185, RNF19A, RNF223, RNF224, RNF39, RNF43, RNF5P1, RNF6, RNFT2, ROCK1P1, ROR1, RORC, RP1L1, RPL22, RPL31, RPL35A,
RPP25L, RRAGD, RSAD1, RTL5, RTN4RL2, RUNDC1, RUNDC3B, RUSC2, RXFP4, S100A1, S100A10, S100A13, S100A14, S100A16, S100A2, S100A3, S100A5, S100A6, SAC3D1, SACK1A, SAMD10, SAMD12, SAMD12-AS1, SAP30BP, SAPCD2,
SARAF, SASH1, SAT1, SBK3, SCARNA13, SCLY, SCMH1, SCN5A, SCRN1, SCRN2, SDC1, SDC3, SDCBP2, SDE2, SEC22A, SECISBP2L, SEL1L3, SELENOP, SEMA3A, SEMA4B, SEMA4C, SEMA7A, SERF2-C15ORF63, SERPINA1, SERPINB1,
SERPINB5, SERPINB6, SERPINB9P1, SERPINE1, SERPINH1, SESN2, SET, SETD4, SFRP4, SFT2D3, SFXN4, SGTA, SH2B3, SH2D4A, SH2D5, SH3BGRL2, SH3BGRL3, SH3BP1, SH3RF2, SH3TC1, SH3TC2, SHBG, SHC3, SHISA4, SHISA5,
SIK3, SIPA1, SIRAL2, SIVA1, SIX2, SIX4, SKIDA1, SLAIN2, SLC12A9, SLC16A3, SLC22A15, SLC22A23, SLC22A31, SLC25A19, SLC25A20, SLC25A21, SLC25A33, SLC25A35, SLC25A37, SLC25A43, SLC25A45, SLC26A1, SLC26A2, SLC26A6, SLC27A3,
SLC29A1, SLC35D2, SLC35E4, SLC38A12, SLC39A14, SLC39A2, SLC39A4, SLC45A3, SLC46A3, SLC49A4, SLC4A2, SLC51B, SLC61A1, SLC67A1, SLC67A1-AS, SLC6A9, SLC7A5, SLC9A5, SLEAR, SLF2, SLFN5, SLMO2-ATP5E, SLPI, SLTM, SLU7,
SMAD5-AS1, SMAD7, SMARCD3, SMG1, SMIM29, SMIM5, SMNDC1, SMPDL3A, SNAI1, SNAI3, SNAPC4, SNAPIN, SNCG, SNORA14A, SNORA14B, SNORA15, SNORA17A, SNORA17B, SNORA26, SNORA3A, SNORA3B, SNORA52, SNORA6, SNORA68, SNORA80B,
SNORD103C, SNORD105, SNORD139, SNORD22, SNORD27, SNORD28, SNORD29, SNORD30, SNORD31, SNORD32A, SNORD33, SNORD34, SNORD42A, SNORD44, SNORD45A, SNORD4A, SNORD4B, SNORD50A, SNORD52, SNORD72, SNORD75, SNORD76, SNORD77, SNORD78, SNORD79,
SNORD87, SNX1, SNX24, SNX9, SOCS5, SOCS6, SOD2, SORT1, SOX18, SOX2, SOX4, SPAG7, SPARCL1, SPATA12, SPATA13, SPATA20, SPATA24, SPATA2L, SPC24, SPEG, SPHK1, SPHK2, SPOPL, SPP1, SPR,
SPRING1, SPTBN2, SPTBN5, SRA1, SRC, SRD5A3, SRGAP3, SRI, SRPX2, SRSF1, SRSF10, SRSF4, SRSF7, SS18L2, SSBP2, SSBP4, SSR1, SSTR5, ST3GAL6, ST6GAL1, ST6GALNAC2, ST7, ST7-AS1, STARD3, STARD4,
STARD8, STARD9, STAT1, STAT3, STAT5B, STAU2, STEAP3, STING1, STK25, STMN3, STN1, STPG2, STX1A, STYX, SULT1A2, SULT1C2, SUMF2, SUSD3, SWAP70, SYS1-DBNDD2, SYT12, SYT8, SYTL1, SYTL2, SYTL3,
TAB2, TACSTD2, TAF13, TAF3, TAF4B, TAF6, TAF6L, TAF8, TAGLN, TANK, TBC1D10A, TBC1D13, TBC1D14, TBC1D8, TBCA, TBL2, TCAP, TCEANC, TCF21, TCIRG1, TCTA, TECPR1, TEDC1, TEF, TEK,
TENT4A, TENT5C, TES, TESK2, TEX22, TEX264, TFDP2, TFEB, TFG, TFRC, TGFA, TGFB1I1, TGFB3, THBS3, THOC5, THOC6, TIAL1, TIFA, TIMM10, TIMM17A, TIMP2, TINCR, TIPARP-AS1, TIPE1, TJP3,
TK2, TLE2, TLE5, TLE6, TLN2, TLR3, TLR5, TM4SF19, TM4SF19-DYNLT2B, TM7SF2, TM7SF3, TM9SF1, TMBIM1, TMC6, TMC8, TMCO4, TMED7, TMED7-TICAM2, TMEM105, TMEM115, TMEM123, TMEM125, TMEM128, TMEM130, TMEM131L,
TMEM132A, TMEM135, TMEM139, TMEM141, TMEM14A, TMEM181, TMEM184A, TMEM185B, TMEM190, TMEM192, TMEM203, TMEM245, TMEM253, TMEM259, TMEM268, TMEM37, TMEM39B, TMEM40, TMEM41B, TMEM45A, TMEM52, TMEM63C, TMEM67, TMEM98, TMOD3,
TMPRSS13, TMPRSS4, TMT1A, TMTC4, TMUB1, TNC, TNFRSF18, TNFRSF6B, TNFSF15, TNFSF18, TNIP2, TNK2, TNKS, TNNC1, TNRC6A, TNS1, TNS4, TOMM34, TOMM70, TOP1, TOP1MT, TOR2A, TP53BP1, TPBG, TPD52,
TPI1, TPP1, TPST1, TRA2A, TRAPPC12, TRAPPC14, TRAPPC3, TRAPPC9, TREH, TRIM15, TRIM17, TRIM2, TRIM37, TRIM38, TRIM47, TRIM56, TRIP10, TRIP6, TRPM4, TRPV6, TRUB2, TSACC, TSC22D3, TSEN2, TSGA10,
TSPAN1, TSPAN15, TSPAN17, TSTD1, TTI2, TTLL3, TTLL7, TTYH2, TUBGCP3, TUFT1, TUT1, TWNK, TXLNA, TXLNB, TYRO3, TYSND1, UAP1L1, UBA3, UBA6-DT, UBAC1, UBALD2, UBC, UBE2B, UBE2C, UBE2E3,
UBE2R2, UBQLN2, UCN2, UCP2, ULBP1, ULK3, UNC13D, UNC45A, UNK, UPK3B, URGCP-MRPS24, URM1, USP2, USP36, USP49, USP8, UXT, VAMP1, VAMP5, VAMP8, VCPKMT, VDAC1, VGF, VGLL4, VIM,
VIPR1, VOPP1, VPS50, VSIR, VTRNA1-1, VTRNA1-2, WARS2, WBP2, WDFY2, WDR38, WFDC21P, WFIKKN1, WFS1, WLS, WNT16, WNT6, WWC1, WWTR1-AS1, XIAP, XK, XKR8, XPA, XRCC3, YIF1A, YIPF1,
YIPF3, YOD1, YPEL2, YTHDF1, YWHAH, YWHAZ, ZBED2, ZBED3, ZBTB48, ZBTB8A, ZC2HC1C, ZC3H11A, ZC3H12D, ZC3HC1, ZCCHC3, ZDHHC18, ZFAND1, ZFAT, ZFP36, ZFYVE16, ZFYVE28, ZMYND10, ZNF214, ZNF219, ZNF282,
ZNF296, ZNF319, ZNF358, ZNF395, ZNF436, ZNF488, ZNF500, ZNF512B, ZNF518A, ZNF608, ZNF619, ZNF623, ZNF644, ZNF655, ZNF704, ZNF707, ZNF782, ZNF860, ZP3, ZRSR2, ZSCAN21, ZSCAN25, ZSCAN31, ZSCAN9, ZXDB
